# mitochondrial protein import pathway

Organism: Saccharomyces cerevisiae S288C
Source: Gene Ontology annotations
Aspect: biological process
Evidence codes: IEA electronic annotation; IGI genetic interaction; IMP mutant phenotype

The import of proteins from the cytosol to their final destination in the mitochondria.

Genes annotated directly (3):
- POR1 (porin POR1): acts upstream of or within, IGI with TOM70 PMID:30738704; IMP PMID:30738704
- TOM20 (TOM complex receptor protein TOM20): involved in, IEA
- TOM40 (TOM complex pore protein TOM40): involved in, IEA

Further genes annotated to more specific terms (45):
- ACL4 (Acl4p)
- AFG3 (AAA family ATPase AFG3)
- ERV1 (flavin-linked sulfhydryl oxidase)
- HOT13 (Hot13p)
- HSP10 (Hsp10p)
- HSP60 (chaperone ATPase HSP60)
- MCX1 (Mcx1p)
- MDJ2 (Mdj2p)
- MGE1 (mitochondrial nucleotide exchange factor MGE1)
- MGR1 (Mgr1p)
- MGR2 (Mgr2p)
- MGR3 (Mgr3p)
- MIA40 (Mia40p)
- MIC60 (Mic60p)
- OXA1 (membrane insertase OXA1)
- PAM16 (import motor complex subunit PAM16)
- PAM17 (Pam17p)
- PAM18 (Pam18p)
- SAM35 (SAM complex subunit SAM35)
- SAM37 (SAM complex subunit SAM37)
- SAM50 (SAM complex subunit SAM50)
- SDH3 (succinate dehydrogenase cytochrome b subunit SDH3)
- SSC1 (Hsp70 family ATPase SSC1)
- TCM62 (Tcm62p)
- TIM10 (protein transporter TIM10)
- TIM12 (Tim12p)
- TIM13 (protein translocase subunit TIM13)
- TIM17 (protein transporter TIM17)
- TIM18 (Tim18p)
- TIM21 (Tim21p)
- TIM22 (translocation channel protein TIM22)
- TIM23 (protein transporter TIM23)
- TIM44 (protein translocase subunit TIM44)
- TIM50 (protein translocase subunit TIM50)
- TIM54 (Tim22-complex subunit TIM54)
- TIM8 (protein transporter TIM8)
- TIM9 (protein transporter TIM9)
- TOM22 (Tom22p)
- TOM6 (Tom6p)
- TOM7 (Tom7p)
- TOM70 (protein channel TOM70)
- TOM71 (protein channel TOM71)
- XDJ1 (Xdj1p)
- YME1 (i-AAA protease YME1)
- ZIM17 (Zim17p)

Identifier: GO:7770058
Synonyms: mitochondrial protein import
Parent terms: is a mitochondrial transport
Child terms with annotated genes: protein import into mitochondrial matrix (28); protein insertion into mitochondrial inner membrane (18); protein import into mitochondrial intermembrane space (10); beta barrel protein insertion into mitochondrial outer membrane (2)
